Set: Abemaciclib
Species: Homo sapiens
Database: KEA3, KinomeScan library
Content: kinases bound by a drug in KINOMEscan assays

Kinases bound (136):
AAK1, ABL1, BMP2K, CAMK1D, CAMK1G, CAMK2A, CAMK2B, CAMK2G, CAMKK2, CASK, CDK13, CDK14, CDK15, CDK16, CDK17, CDK18, CDK3, CDK4, CDK7, CDK9, CDKL1, CDKL2, CDKL3, CDKL5, CHUK,
CILK1, CIT, CLK1, CLK2, CLK4, COQ8B, CSNK2A1, CSNK2A2, DAPK1, DAPK2, DAPK3, DCLK3, DMPK, DYRK1A, DYRK1B, DYRK2, EGFR, EIF2AK2, EIF2AK4, ERN1, FLT3, FYV1, GAK, GRK4, GSK3A,
GSK3B, HASP, HIPK1, HIPK2, HIPK3, HIPK4, IKBKB, IRAK1, IRAK3, JAK2, JAK3, KCC2D, KKCC1, KPCD, KPCD1, KPCD2, KPCD3, KPCE, KPCL, LRRK2, MAK, MAP3K19, MAP3K7, MAP4K4, MAPK10,
MAPK15, MAPK8, MAST1, MET, MINK1, MK09, MP2K3, MP2K4, MP2K6, MTOR, MYLK, MYLK4, NEK10, NEK3, NIM1K, NTRK1, NTRK3, NUAK2, PAK2, PHKG1, PHKG2, PI42C, PIK3C3, PIM1, PIM2,
PIM3, PIP4K2B, PKAC, PKN1, PKN2, PKNB, PLK4, PNCK, RIOK1, RIOK2, RIOK3, ROCK1, ROCK2, ROS1, RPS6KA4, RPS6KA5, SGK1, SGK2, SGK3, SLK, SRPK1, SRPK3, STK16, STK17A, STK17B,
STK33, STK39, TAOK1, TAOK2, TAOK3, TLK1, TLK2, TTK, ULK1, ULK2, ULK3
